Gene list: TG(20:3n6/20:5(5Z,8Z,11Z,14Z,17Z)/22:5(7Z,10Z,13Z,16Z,19Z))
Species: Homo sapiens
Database: Harmonizome dataset HMDB Metabolites of Enzymes
Link: http://www.hmdb.ca/metabolites/HMDB53974
Set type: metabolite
Association: protein-metabolite associations by manual literature curation
Measurement: association by literature curation

Genes (34):
APOA1, APOA4, APOA5, APOB, APOC3, APOE, CD36, CEL, CES1, CETP, CPT1A, CPT1B, CPT2, DGAT1, DGAT2, LIPA, LIPC, LIPE, LIPF, LIPG, LPL, MGLL, MOGAT1, MOGAT2, MOGAT3,
MTTP, P4HB, PLB1, PNLIP, PNLIPRP1, PNLIPRP2, PNPLA3, PNPLA4, SLC27A1
